atrial cardiac muscle cell to AV node cell communication by electrical coupling
Homo sapiens, Gene Ontology annotations

The process that mediates signaling interactions between an atrial cardiomyocyte and an AV node cell by transfer of current between their adjacent cytoplasms via intercellular protein channels.

Identifier: GO:0086044
Synonyms: atrial cardiomyocyte to atrioventricular node cell communication by electrical coupling; atrial cardiomyocyte to AV node cell communication by electrical coupling
Parent terms: is a cell communication by electrical coupling involved in cardiac conduction; is a atrial cardiac muscle cell to AV node cell communication
Aspect: biological process
Evidence codes: IBA biological aspect of ancestor; IEA electronic annotation; IMP mutant phenotype; NAS non-traceable author statement

Genes annotated directly (1):
- GJA5 (gap junction protein alpha 5): involved in, NAS PMID:15044680; IMP PMID:16790700; IMP PMID:20606116; IMP PMID:23348765; 2 more
